Organism: Homo sapiens
Source: Harmonizome dataset GeneRIF Biological Term Annotations
Set type: biological term
Association: gene-biological term associations from literature-supported statements describing functions of genes
Measurement: association by literature curation

Genes (10):
CREB1 ICAM1 MAPT MIR214 MMP9 NGFR NT5E SELE SPHK1 TGFB1

Gene list: isoflurane
An organofluorine compound that has formula C3H2ClF5O. (Chemical Entities of Biological Interest Ontology, CHEBI_6015)
